Organism: Homo sapiens
Source: DISEASES (Jensen lab), knowledge channel; confidence from 1 to 5

Genes annotated directly (1):
- HLA-DPB1 (major histocompatibility complex, class II, DP beta 1): confidence 5, MedlinePlus

Term: ICD10:M313
